Organism: Homo sapiens
Source: Gene Ontology annotations
Aspect: biological process
Evidence codes: IBA biological aspect of ancestor; IDA direct assay; IEA electronic annotation; IGI genetic interaction; ISS sequence or structural similarity; NAS non-traceable author statement; TAS traceable author statement

Genes annotated directly (13):
- B3GALT1 (beta-1,3-galactosyltransferase 1): involved in, TAS; IBA
- ST6GALNAC1 (ST6 N-acetylgalactosaminide alpha-2,6-sialyltransferase 1): involved in, IBA
- ST6GALNAC6 (ST6 N-acetylgalactosaminide alpha-2,6-sialyltransferase 6): involved in, TAS; ISS (causally upstream of cell-cell recognition) PMID:12668675
- FUT9 (fucosyltransferase 9): involved in, IDA PMID:18395013; TAS; IEA
- ST3GAL2 (ST3 beta-galactoside alpha-2,3-sialyltransferase 2): involved in, IDA (has input oligosaccharide) PMID:9266697
- FUT8 (fucosyltransferase 8): involved in, TAS PMID:9133635
- ST3GAL4 (ST3 beta-galactoside alpha-2,3-sialyltransferase 4): involved in, IDA PMID:8288606; TAS
- ST6GALNAC5 (ST6 N-acetylgalactosaminide alpha-2,6-sialyltransferase 5): involved in, ISS (causally upstream of cell-cell recognition) PMID:12668675
- MGAT2 (alpha-1,6-mannosyl-glycoprotein 2-beta-N-acetylglucosaminyltransferase): involved in, IEA
- B3GALNT1 (beta-1,3-N-acetylgalactosaminyltransferase 1 (Globoside blood group)): involved in, IBA
- FUT3 (fucosyltransferase 3 (Lewis blood group)): involved in, IDA PMID:1977660; TAS; IEA
- B4GALT1 (beta-1,4-galactosyltransferase 1): involved in, IDA PMID:2120039; NAS PMID:7540104
- MPDU1 (mannose-P-dolichol utilization defect 1): involved in, IDA PMID:11179430; IGI with MPDU1 PMID:11733564; IBA

Genes annotated directly: involved in, TAS (7):
ST3GAL3, B3GALT5, B4GALNT2, B3GALT2, ST3GAL6, B3GALT4, FUT2

Genes annotated directly: involved in, TAS; IEA (5):
- FUT5 (fucosyltransferase 5)
- FUT7 (fucosyltransferase 7)
- FUT4 (fucosyltransferase 4)
- FUT1 (fucosyltransferase 1 (H blood group))
- FUT6 (fucosyltransferase 6)

Further genes annotated to more specific terms (1):
LALBA

GO term: oligosaccharide biosynthetic process
The chemical reactions and pathways resulting in the formation of oligosaccharides, molecules with between two and (about) 20 monosaccharide residues connected by glycosidic linkages.
Identifier: GO:0009312
Synonyms: oligosaccharide anabolism; oligosaccharide biosynthesis; oligosaccharide formation; oligosaccharide synthesis
Parent terms: is a oligosaccharide metabolic process; is a carbohydrate biosynthetic process
Child terms with annotated genes: disaccharide biosynthetic process (2)
